Organism: Homo sapiens
Source: Enrichr library Jensen DISEASES
Set type: genes associated with a disease
Resource: http://diseases.jensenlab.org/

Genes (12):
MIR548Q, KIDINS220, FICD, MIR6086, HSA-MIR-1233-5P, HSA-MIR-181A-2-3P, DACT1, HSA-MIR-769-5P, HSA-MIR-1185-1-3P, AHSP, MIR3609, HSA-MIR-99B-3P

Set: Anal fistula
